Organism: Dictyostelium discoideum
Source: Gene Ontology annotations
Aspect: biological process
Evidence codes: IBA biological aspect of ancestor; IEA electronic annotation

Genes annotated directly (4):
- elp (elongation factor 2-like protein): involved in, IBA
- tsfm (elongation factor Ts): involved in, IBA
- tufM (elongation factor Tu domain-containing protein): involved in, IBA
- gfm1: involved in, IBA; IEA

GO term: mitochondrial translational elongation
The successive addition of amino acid residues to a nascent polypeptide chain during protein biosynthesis in a mitochondrion.
Identifier: GO:0070125
Synonyms: mitochondrial translation elongation
Parent terms: is a translational elongation; part of mitochondrial translation
